Organism: Xenopus tropicalis
Source: Gene Ontology annotations
Aspect: biological process
Evidence codes: IBA biological aspect of ancestor; IEA electronic annotation

Genes annotated directly (3):
- isy1 (ISY1 splicing factor homolog): acts upstream of or within, IEA | involved in, IBA
- LOC101733192 (uncharacterized LOC101733192): acts upstream of or within, IEA
- prpf18 (pre-mRNA processing factor 18): involved in, IBA

GO term: generation of catalytic spliceosome for second transesterification step
Conformational rearrangement of the spliceosomal complex containing the RNA products from the 1st step of splicing to form the catalytic site for the second step of splicing.
Identifier: GO:0000350
Synonyms: formation of catalytic spliceosome for second transesterification step
Parent terms: is a protein-RNA complex assembly; part of spliceosomal conformational changes to generate catalytic conformation
